Structure: Ep nucleus
Species: Caenorhabditis elegans
Database: Alliance of Genome Resources curated wild-type expression
Description: nucleus of pedigree Ep
Identifier: WBbt:0001985
Parent terms: is a continuant; is a nucleus; is a Nucleus; part of Ep

Genes expressed here (1):
- lin-12 (lin-12/Notch intracellular domain): (embryo Ce, in situ reporter) PMID:22901814
